# esr2

Organism: Homo sapiens
Source: Harmonizome dataset GeneRIF Biological Term Annotations
Set type: biological term
Association: gene-biological term associations from literature-supported statements describing functions of genes
Measurement: association by literature curation

estrogen receptor 2 (ER beta). This gene encodes a member of the family of estrogen receptors and superfamily of nuclear receptor transcription factors. The gene product contains an N-terminal DNA binding domain and C-terminal ligand binding domain and is localized to the nucleus, cytoplasm, and mitochondria. Upon binding to 17beta-estradiol or related ligands, the encoded protein forms homo- or hetero-dimers that interact with specific DNA sequences to activate transcription. Some isoforms dominantly inhibit the activity of other estrogen receptor family members. Several alternatively spliced transcript variants of this gene have been described, but the full-length nature of some of these variants has not been fully characterized. [provided by RefSeq, Jul 2008] (NCBI Entrez Gene Database, 2100)

Genes (23):
AR, ATF3, BBC3, BGN, CYP17A1, CYP19A1, ESR1, ESR2, FOXO3, FSHR, GATA3, GBX2, HSD17B1, IGF1, KRT16, LHCGR, MMP28, NOS2, PGR, SRD5A1, SRD5A2, VDR, WNT11
